GO term: regulation of lung blood pressure
Species: Bos taurus
Database: Gene Ontology annotations
Description: The process that modulates the force with which blood travels through the lungs. The process is controlled by a balance of processes that increase pressure and decrease pressure.
Identifier: GO:0014916
Synonyms: regulation of pulmonary blood pressure
Parent terms: is a regulation of blood pressure
Aspect: biological process
Evidence codes: IEA electronic annotation

Genes annotated directly (1):
- BMPR2 (bone morphogenetic protein receptor type 2): involved in, IEA
